# Laron syndrome

Organism: Xenopus laevis
Source: Alliance of Genome Resources disease annotations
Evidence codes: IEA electronic annotation

A syndrome characterized by marked short stature with normal or high serum growth hormone and low serum insulin-like growth factor-1 levels that has material basis in homozygous or compound heterozygous mutation in GHR on chromosome 5p13-p12.

Associated genes (4):
- ghr.L (growth hormone receptor L homeolog): marker via orthology, IEA based on GHR (Hsa)
- ghr.S (growth hormone receptor S homeolog): marker via orthology, IEA based on GHR (Hsa)
- igf1.L (insulin like growth factor 1 L homeolog): marker via orthology, IEA based on IGF1 (Hsa)
- igf1.S (insulin like growth factor 1 S homeolog): marker via orthology, IEA based on IGF1 (Hsa)

Identifier: DOID:9521
Synonyms: GROWTH HORMONE INSENSITIVITY SYNDROME; growth hormone receptor defect; Growth Hormone Receptor Deficiency; Laron Dwarfism; Laron Type Dwarfism I; Laron-type isolated somatotropin defect
Parent terms: is a autosomal recessive disease; is a syndrome; is a Dwarfism
